BM450697 (LDLR antisense RNA 1)
Homo sapiens, LncTarD

Negatively regulated targets (1):
- LDLR (low density lipoprotein receptor): Hypercholesterolemia, cancer progression(-); PMID 31279228
